Organism: Homo sapiens
Source: Harmonizome dataset GO Biological Process Annotations 2025
Set type: biological process
Association: gene-biological process associations from curated gene annotations
Measurement: association by literature curation

Genes (58):
BMP2, TGFB2, TBX3, BMP4, INSR, NANOS3, RYR2, ANKRD1, TTR, TBX19, OLFM1, DLC1, HEY1, NOTCH1, HEYL, FLRT2, MYLK2, NKX2-5, LEFTY1, ENG, RBM20, ACVRL1, MDM4, ACTC1, TGFBR3,
SYNPO2L, SOX17, MESP1, HTR2B, SOX9, TCAP, CHD7, MEGF8, LOC102724023, ADAMTS5, ZFPM1, HEY2, VEGFA, BMPR1A, EMP2, ACVR1, SMAD2, PROC, EPHB4, TGFBR1, TBX1, TBX20, TBX2, PTK2, MESP2,
FKBP1A, TH, CCM2L, ALPK2, TBXT, NIPBL, MYBPC3, ISL1

Set: heart morphogenesis
The developmental process in which the heart is generated and organized. The heart is a hollow, muscular organ, which, by contracting rhythmically, keeps up the circulation of the blood. (Gene Ontology, GO_0003007)
Link: http://amigo.geneontology.org/amigo/term/GO:0003007
